Organism: Saccharomyces cerevisiae S288C
Source: Alliance of Genome Resources disease annotations
Evidence codes: IEA electronic annotation; ISS sequence or structural similarity

Associated genes (3):
- HRR25 (serine/threonine protein kinase HRR25): implicated, ISS based on CSNK1D (Hsa) PMID:25860149 | implicated via orthology, IEA based on CSNK1D (Hsa)
- TOF1 (Tof1p): implicated via orthology, IEA based on tim (Dme)
- PAA1 (polyamine acetyltransferase): implicated via orthology, IEA based on AANAT (Hsa)

Further genes annotated to more specific terms (1):
PHR1

Disease: advanced sleep phase syndrome
A sleep disorder that involves an altered circadian rhythm resulting in falling asleep in early evening and awaking very early in the morning.
Identifier: DOID:0050628
Synonyms: circadian rhythm sleep disorders; disturbed nyctohemeral rhythm; disturbed nyctohemeral rhythms; familial advanced sleep-phase syndrome; non 24 hour sleep wake disorder; nonorganic sleep wake cycle disorders
Parent terms: is a autosomal dominant disease; is a sleep disorder; is a Dyssomnias; is a Chronobiology Disorders; is a Occupational Diseases
Child terms with annotated genes: advanced sleep phase syndrome 4 (1); advanced sleep phase syndrome 2 (1); delayed sleep phase syndrome (1)
